Compound: Selegiline hydrochloride
Species: Homo sapiens
Database: DSigDB
Evidence: approved drug, ChEMBL activity

Targets (1):
- POLI (DNA polymerase iota): Potency 79432.8 nM
